# LHX2 (LIM homeobox 2)

Organism: Homo sapiens
Source: ChEA3 tissue library, pancreas
Content: genes co-expressed with the factor in samples of this tissue

Co-expressed genes (300):
COX6A1P2, TIMCCP1, RPS16P9, RP11-85G20.2, HSPA9P1, KCNS1, HMGN2P6, AC004231.7, PFN1P1, GS1-184P14.2, FDX1P1, SDHAP3, OSTF1P1, RPS5P2, CTC-232H10.1, RP5-1099D15.1, ATP6V0A4, RTP3, NOP56P1, DYSF, EIF4A1P5, HNRNPA1P34, RP1-186E20.1, GPX1P2, CATSPERZ,
HMGN2P3, KRT18P19, PSPC1P2, VSTM1, MT1B, RPSAP14, RP11-757H14.2, AD000091.3, TM4SF19-DYNLT2B, RASGEF1C, EIF3FP3, RP13-395E19.2, RPL37P6, GRK6P1, KRT33B, RPL39P5, TM4SF19, TGIF2-RAB5IF, PPME1, TECRP2, RPL12P14, ANKRD2, CTD-2301A4.1, RP11-889L3.4, CD163L1,
BST1, RPL29P7, RP5-1057J7.1, CPNE2, TMX2-CTNND1, KRT8P51, RPL36AP6, CNN2P1, AC004129.7, UBE2CP4, AC243587.1, HMGN2P5, WNT5B, HNRNPA1P63, BYSL, KRT8P22, DEFB103B, CTC-360G5.8, RP11-343C2.9, C8orf58, RPS26P6, TUBA1C, CCDC86, DEFB103A, HMGA1P1,
ABC13-47656900H15.1, GOT2P2, RP11-956J14.2, MAPKAPK3, ADISSP, PSMD8, CHRNB1, XRCC6P2, STIP1P3, CYC1, AC023908.1, RP11-110J1.2, KRT18P40, KRT18P56, RP11-309L24.6, ADCK2, CAPNS1, KISS1, MCRS1, CTB-162E12.1, FANCD2P2, CH507-9B2.4, PSMC3, RPL7AP11, WDR46,
KRT18P10, NUP93, CTB-102L5.4, PI4K2A, PARP4P2, SDHA, TUBBP9, PPP1R14BP3, DAGLB, RPSAP49, RPSAP43, ARMC6, UCP2, AC009237.17, AC009238.7, POC1A, NLRP2B, LDHAP3, NAT10, LRRC20, PPIAP3, UBQLN4P1, RP11-393N4.2, KRT8P13, HMGN2P31,
RP5-1100H13.3, C20orf141, DAMA-236L13.20, SUV39H1, GOT2P3, AL356585.1, AL356585.2, MKI67P1, CTD-3214H19.4, DCPS, SCN5A, RRP9, SHC1, RP11-752P2.2, CTD-3148I10.9, RP11-101E3.5, RAB1B, KLF14, CHST14, CTBP2P4, RP11-346C16.4, RPS23P8, ACTL8, RBM17P1, PUF60,
GPR137, TUBA1B, TUBB, TSPAN4, RPL41P2, PRELID1, CDK4, CFL1P2, ERAL1, FANCG, CNN2P4, ENO1, EEF1DP1, PPP2R5D, TUBB6, NOC2LP2, SNRPB, C19orf33, RP11-219G10.1, AC024592.12, PSMD2, RPSAP7, OR7E19P, KRT8P49, RP11-83J16.3,
MCM2, PTP4A1P6, ACTG1P15, ALOXE3, RPL18AP16, RP5-1009N12.1, IL9RP4, RP11-357K9.2, RP11-96L14.7, EEF1G, E2F4, HNRNPA1P13, RP11-1378G18.1, HGH1, EIF6, RP11-343C2.11, CLPTM1L, FADS3, PGAM1P12, RPS2P7, AC005722.4, RANP1, RPSAP4, RP4-725G10.3, TUBB4B,
AK2P2, TP53, MIMS3P, OR10Y1P, IFRD2, IGFL1, RPS4XP13, RP3-437C15.1, SRM, ENHO, ABCF2P1, TLE4, SIRPAP1, DHRS13, PSG7, RPL8, RPSAP17, RPL7AP7, RP11-82H13.2, MAF1, RRP7A, RP11-372E1.1, PGDP1, RPSAP76, SERTAD4,
KRTAP4-8, DPF2, TXNRD2, RP11-423H2.1, H2AX, POLA2, ELAC2, BANF1, PKN3, RP11-34P1.2, MAP6D1, GDF1, KIF17, DPF1, AC009961.2, HMBS, SNX17, FANCE, ELP6, RP11-119H12.5, ACTN4P1, MRPL49, MAGEB17, MYBL2, CTA-313A17.3,
HNRNPKP3, OPRL1, PPP1CA, KRT8P32, AC114755.7, EIF5A, AC006486.9, SPINDOC, PHF19, KRT18P28, RPSAP8, SH2D5, NEUROG2, RBP7, RPL29P30, GAPDH, FAM53A, HSP90AB2P, RPL32P28, TSPAN17, CTAGE9, VAC14, KRT18P29, SAC3D1, SLC30A3,
CCDC71, NUP188, KRT8P5, RP4-738P11.3, CCDC102A, SMYD5, RPSAP63, RPS2P46, CTD-2046J7.1, PEA15, XPO5, UBE2MP1, FJX1, SH3BP5L, HMGN2P10, CENPM, ZFP64, RPSA, UBOX5, NACA3P, DDX49, RPL7AP4, TXNRD3, RP11-529K1.3, RPS4XP11
